microRNA set: epidermal cell differentiation
Species: Mus musculus
Database: miEAA, miRPathDB GO Biological process mature

microRNAs (7):
- mmu-miR-23b-3p
- mmu-miR-532-5p
- mmu-miR-23a-3p
- mmu-miR-582-5p
- mmu-miR-135a-5p
- mmu-miR-511-5p
- mmu-miR-135b-5p
